protein-losing enteropathy
Xenopus tropicalis, Alliance of Genome Resources disease annotations

Pathological conditions in the INTESTINES that are characterized by the gastrointestinal loss of serum proteins, including SERUM ALBUMIN; IMMUNOGLOBULINS; and at times LYMPHOCYTES. Severe condition can result in HYPOGAMMAGLOBULINEMIA or LYMPHOPENIA. Protein-losing enteropathies are associated with a number of diseases including INTESTINAL LYMPHANGIECTASIS; WHIPPLE'S DISEASE; and NEOPLASMS of the SMALL INTESTINE.

Identifier: DOID:10611
Synonyms: CD55-RELATED CONDITION; CHAPLE; COMPLEMENT HYPERACTIVATION, ANGIOPATHIC THROMBOSIS, AND PROTEIN-LOSING ENTEROPATHY; COMPLEMENT HYPERACTIVATION-ANGIOPATHIC THROMBOSIS-PROTEIN-LOSING ENTEROPATHY SYNDROME; Exudative Enteropathies; Exudative Enteropathy
Parent terms: is a intestinal disease
Evidence codes: IEA electronic annotation

Associated genes (1):
- arc3 (amphibian RCA protein 3): implicated via orthology, IEA based on CD55 (Hsa)
